# RIC

Organism: Caenorhabditis elegans
Source: WormBase anatomy annotations
Further genes annotated only to more specific terms: 408

Neuron class of two interneurons with cell bodies situated in the posterior regions of the lateral ganglia.

Genes expressed here: enriched, WBPaper00061651 (118):
cal-8 nfki-1 egl-21 dig-1 K01C8.2 nssp-64 ZC13.10 F54F12.2 Y37F4.1 sbt-1 flp-22 txt-10 nssp-88 K01F9.2 F27C1.2 his-41 sto-5 F22F4.4 nssp-66 Y43F8B.2 sphr-1 M7.8 cab-1 flp-32 exc-7
ins-29 lntl-1 F58B4.2 hsp-16.41 nssp-44 T01G1.2 mrrf-1 nssp-91 ctc-1 enu-3.5 fax-1 F46A8.13 ctc-3 nssp-21 best-23 tct-1 hlh-10 tbh-1 pgal-1 ida-1 glr-5 nhr-1 C01G5.25 pacs-1 K09E9.1
ctc-2 nlp-46 nlp-15 E02A10.3 F44E5.5 F20D6.8 W04C9.8 F28F9.3 rps-16 D1044.6 T09A5.14 ins-25 exc-5 kvs-1 flp-5 nssp-37 enu-3.3 F59C12.4 sul-2 K02F2.5 srdh-1 his-37 tbc-16 nlp-21 dap-1
ND1 eat-4 F26F12.8 ZC443.4 hlh-13 linc-7 nssp-46 rpl-7A T22F7.4 K10C9.1 T20F5.8 nlp-57 rbm-3.2 snt-4 R06A10.1 nssp-51 hsp-16.21 hen-1 cex-2 tpan-1 W05H9.3 Y41C4A.17 rpl-27 Y50D4B.1 kin-1
pghm-1 F09E10.7 C54G4.5 tdc-1 frpr-6 Y60C6A.3 lips-5 fbxb-88 nssp-89 F44E5.4 pkg-2 lin-11 nlp-101 eef-1G tent-5 nssp-39 nssp-30 unc-62

Identifier: WBbt:0006834
Parent terms: is a interneuron; is a nerve ring neuron
Child terms with annotated genes: RICR (341); RICL (478)
